negative regulation of synaptic vesicle exocytosis
Gallus gallus, Gene Ontology annotations

Any process that stops, prevents or reduces the frequency, rate or extent of synaptic vesicle exocytosis.

Identifier: GO:2000301
Parent terms: is a negative regulation of regulated secretory pathway; is a regulation of synaptic vesicle exocytosis
Regulates: negatively regulates synaptic vesicle exocytosis
Aspect: biological process
Evidence codes: IBA biological aspect of ancestor; IEA electronic annotation

Genes annotated directly (2):
- RAP1B (RAP1B, member of RAS oncogene family): involved in, IBA
- SYT4 (synaptotagmin 4): involved in, IEA
